# surfactant homeostasis (GO:0043129)

Organism: Mus musculus
Source: miEAA, GO Annotations indirect mature

microRNAs (79):
mmu-miR-17-5p mmu-miR-466k mmu-miR-1970 mmu-miR-362-3p mmu-miR-10a-5p mmu-miR-466m-5p mmu-miR-362-5p mmu-miR-106a-5p mmu-miR-466n-5p mmu-miR-712-5p mmu-miR-1198-5p mmu-miR-10b-5p mmu-miR-16-5p mmu-miR-199a-5p mmu-miR-466o-3p mmu-miR-130b-3p mmu-miR-20b-5p mmu-miR-501-5p mmu-miR-466e-5p mmu-miR-339-5p mmu-miR-466i-3p mmu-miR-181b-5p mmu-miR-717 mmu-miR-340-5p mmu-miR-669m-5p
mmu-miR-684 mmu-miR-1187 mmu-miR-804 mmu-miR-511-3p mmu-miR-9-5p mmu-miR-5135 mmu-miR-290a-5p mmu-miR-466m-3p mmu-miR-466l-5p mmu-miR-126a-3p mmu-miR-3089-5p mmu-miR-129-5p mmu-miR-703 mmu-miR-146a-5p mmu-miR-15a-5p mmu-miR-539-3p mmu-miR-1892 mmu-miR-467f mmu-miR-150-5p mmu-miR-155-5p mmu-miR-3097-3p mmu-miR-2136 mmu-miR-148a-3p mmu-miR-709 mmu-miR-190a-5p
mmu-miR-29b-2-5p mmu-miR-298-5p mmu-miR-5120 mmu-miR-17-3p mmu-miR-669f-3p mmu-miR-7b-5p mmu-miR-466d-5p mmu-miR-20a-5p mmu-miR-466p-5p mmu-miR-409-3p mmu-miR-29b-3p mmu-miR-466f-3p mmu-miR-665-3p mmu-miR-1897-3p mmu-miR-329-3p mmu-miR-93-5p mmu-miR-381-3p mmu-miR-149-5p mmu-miR-146a-3p mmu-miR-466a-5p mmu-miR-466h-5p mmu-miR-741-3p mmu-miR-668-3p mmu-miR-466i-5p mmu-miR-466j
mmu-miR-499-5p mmu-miR-1195 mmu-miR-546 mmu-miR-292a-5p
